# Liver_Nakagawa04_91genes

Organism: Homo sapiens
Source: GeneSigDB
Tissue: Liver
Study organism: Human
Platform: affy_U133A
Source paper: PMID 15326482, Table21

Table 2. Down-regulated genes in CAFs versus fibroblasts from skin (fold change >3  P<0.05)

Genes (66):
- MAB21L1 (mab-21 like 1)
- EFS (embryonal Fyn-associated substrate)
- ENPP2 (ectonucleotide pyrophosphatase/phosphodiesterase 2)
- FOXF2 (forkhead box F2)
- HOXA10 (homeobox A10)
- NRN1 (neuritin 1)
- CLGN (calmegin)
- SRPX (sushi repeat containing protein X-linked)
- EPB41L3 (erythrocyte membrane protein band 4.1 like 3)
- CDKN2C (cyclin dependent kinase inhibitor 2C)
- HOXC10 (homeobox C10)
- MLPH (melanophilin)
- ZFP36L2 (ZFP36 like 2 zinc finger CCCH-type)
- CAV1 (caveolin 1)
- PCOLCE (procollagen C-endopeptidase enhancer)
- SECTM1 (secreted and transmembrane 1)
- DLGAP5 (DLG associated protein 5)
- CDC23 (cell division cycle 23)
- KCNJ2 (potassium inwardly rectifying channel subfamily J member 2)
- KCNK2 (potassium two pore domain channel subfamily K member 2)
- PLPP3 (phospholipid phosphatase 3)
- ANPEP (alanyl aminopeptidase, membrane)
- HOXC6 (homeobox C6)
- EMX2 (empty spiracles homeobox 2)
- TWIST1 (twist family bHLH transcription factor 1)
- EN1 (engrailed homeobox 1)
- LRRC15 (leucine rich repeat containing 15)
- CD248 (CD248 molecule)
- AKR1C1 (aldo-keto reductase family 1 member C1)
- LAMA3 (laminin subunit alpha 3)
- MME (membrane metalloendopeptidase)
- MET (MET proto-oncogene, receptor tyrosine kinase)
- RAB31 (RAB31, member RAS oncogene family)
- MMP3 (matrix metallopeptidase 3)
- SLC5A3 (solute carrier family 5 member 3)
- HMOX1 (heme oxygenase 1)
- FZD7 (frizzled class receptor 7)
- RRM2 (ribonucleotide reductase regulatory subunit M2)
- REV3L (REV3 like, DNA directed polymerase zeta catalytic subunit)
- CAPG (capping actin protein, gelsolin like)
- TYMS (thymidylate synthetase)
- CRYBG1 (crystallin beta-gamma domain containing 1)
- SDC1 (syndecan 1)
- QPCT (glutaminyl-peptide cyclotransferase)
- FLRT2 (fibronectin leucine rich transmembrane protein 2)
- PBK (PDZ binding kinase)
- ANGPTL2 (angiopoietin like 2)
- AKR1C2 (aldo-keto reductase family 1 member C2)
- MSX1 (msh homeobox 1)
- ITPR3 (inositol 1,4,5-trisphosphate receptor type 3)
- EMP1 (epithelial membrane protein 1)
- HMGB2 (high mobility group box 2)
- ID2 (inhibitor of DNA binding 2)
- AKR1C3 (aldo-keto reductase family 1 member C3)
- COL6A3 (collagen type VI alpha 3 chain)
- S100A4 (S100 calcium binding protein A4)
- OLFML3 (olfactomedin like 3)
- ISLR (immunoglobulin superfamily containing leucine rich repeat)
- HOXA9 (homeobox A9)
- MAFB (MAF bZIP transcription factor B)
- GLUL (glutamate-ammonia ligase)
- IRS1 (insulin receptor substrate 1)
- TGFBR3 (transforming growth factor beta receptor 3)
- PITX2 (paired like homeodomain 2)
- SLC38A6 (solute carrier family 38 member 6)
- CRABP2 (cellular retinoic acid binding protein 2)
